single-stranded telomeric DNA binding
Caenorhabditis elegans, Gene Ontology annotations

Binding to single-stranded telomere-associated DNA.

Identifier: GO:0043047
Synonyms: telomeric ssDNA binding
Parent terms: is a telomeric repeat DNA binding; is a sequence-specific single stranded DNA binding
Child terms with annotated genes: C-rich strand telomeric DNA binding (1); G-rich strand telomeric DNA binding (1)
Aspect: molecular function
Evidence codes: IBA biological aspect of ancestor; IEA electronic annotation; ISS sequence or structural similarity

Genes annotated directly (4):
- mrt-1 (5' exonuclease Apollo): enables, IEA
- pot-1 (Protection of telomeres homolog 1): enables, ISS PMID:23390606
- pot-2 (Protection of telomeres homolog 2): enables, IEA; ISS PMID:23390606
- pot-3 (Protection of telomeres protein 1 ssDNA-binding domain-containing protein): enables, IEA

Genes annotated directly: enables, IBA (4):
- R03H10.6 (Replication protein A OB domain-containing protein)
- R03H10.7 (Replication protein A OB domain-containing protein)
- rad-50 (DNA repair protein rad-50;Zinc-hook domain-containing protein)
- rpa-1 (putative replication factor A 73 kDa subunit)
